# S-shaped body morphogenesis

Organism: Bos taurus
Source: Gene Ontology annotations
Aspect: biological process
Evidence codes: IEA electronic annotation

The process in which the S-shaped body is generated and organized. The S-shaped body is the successor of the comma-shaped body that contributes to the morphogenesis of the nephron.

Genes annotated directly (1):
- HES1 (hes family bHLH transcription factor 1): involved in, IEA

Further genes annotated to more specific terms (1):
WT1

Identifier: GO:0072050
Parent terms: is a anatomical structure morphogenesis; part of nephron morphogenesis
Child terms with annotated genes: metanephric S-shaped body morphogenesis (1)
